Organism: Rattus norvegicus
Source: Rat Genome Database, Mammalian Phenotype annotations

Genes whose perturbation gives this phenotype (1):
- Slc9a6 (solute carrier family 9 member A6): PMID:34928329

Phenotype: loss of hippocampal neurons
loss of neurons in the hippocampal region of the brain, commonly due to an apoptotic event
Identifier: MP:0003240
Parent terms: is a abnormal hippocampus neuron morphology
